# transcription export complex 2 (GO:0070390)

Organism: Homo sapiens
Source: miEAA, GO Annotations indirect mature

microRNAs (11):
hsa-miR-3200-3p hsa-miR-1-3p hsa-miR-484 hsa-miR-218-5p hsa-miR-16-5p hsa-miR-17-5p hsa-miR-93-5p hsa-miR-222-3p hsa-let-7a-5p hsa-miR-615-3p hsa-miR-26a-5p
